# negative regulation of cell integrity MAPK cascade

Organism: Candidozyma auris
Source: Gene Ontology annotations
Aspect: biological process
Evidence codes: IEA electronic annotation

Any process that stops, prevents or reduces the frequency, rate or extent of a cell integrity MAPK cascade.

Genes annotated directly (2):
- B9J08_001439: acts upstream of or within, IEA
- B9J08_005458: acts upstream of or within, IEA

Identifier: GO:1903138
Synonyms: negative regulation of cell integrity MAPK pathway
Parent terms: is a negative regulation of stress-activated MAPK cascade; is a regulation of cell integrity MAPK cascade
Regulates: negatively regulates cell integrity MAPK cascade
